cytoplasm to vacuole targeting by the NVT pathway
Candida albicans SC5314, Gene Ontology annotations

A pathway targeting soluble cytosolic proteins to the vacuole lumen. It uses a selective autophagy receptor protein Nbr1, which is an ortholog of mammalian NBR1, and is remotely related to S. cerevisiae Cvt pathway receptor protein Atg19. Similar to the Cvt pathway, the cargos transported by this pathway are hydrolases, which presumably contribute to the hydrolytic activities in the vacuole lumen. Different from the Cvt pathway, this pathway does not require the macroautophagy machinery, but instead relies on the ESCRT machinery for cargo sequestration. This pathway is observed in the fission yeast S. pombe.

Identifier: GO:0120113
Synonyms: protein localization by the Nbr1-mediated vacuolar targeting pathway
Parent terms: is a protein targeting to vacuole
Aspect: biological process
Evidence codes: IEA electronic annotation

Genes annotated directly: acts upstream of or within, IEA (5):
- APE2 (metallo-aminopeptidase)
- LKH1 (bifunctional aminopeptidase/epoxide hydrolase)
- RSP5 (NEDD4 family E3 ubiquitin-protein ligase)
- UBC13
- VPS27 (ESCRT-0 subunit protein)
